# wide cranial sutures

Organism: Homo sapiens
Source: Harmonizome dataset HPO Gene-Disease Associations
Set type: phenotype
Association: gene-phenotype associations by mapping disease genes to disease phenotypes
Measurement: association by data aggregation

An abnormally increased width of the cranial sutures for age-related norms (generally resulting from delayed closure). (Human Phenotype Ontology, HP_0010537)

Genes (17):
ACE, AGT, AGTR1, ALDH18A1, ALPL, BANF1, CRTAP, CYP27B1, CYP2R1, DCHS1, FAT4, MSX2, PEX1, REN, SETBP1, SLC34A3, VDR

Link: http://compbio.charite.de/hpoweb/showterm?id=HP:0010537
